P6(WBbt:0006775)
Caenorhabditis elegans, WormEnrichr library Anatomic Associations WormBase 2018

Set type: genes associated with an anatomical structure

Genes (31):
- nhr-25 (Nuclear hormone receptor family member nhr-25)
- ceh-20 (Homeobox protein ceh-20)
- lpr-1 (Lipocalin domain-containing protein;Lipocln_cytosolic_FA-bd_dom domain-containing protein)
- dpy-7 (Cuticle collagen dpy-7)
- flp-21 (GLGPRPLRF-amide)
- apr-1 (Adenomatous polyposis coli protein;Adenomatous polyposis coli protein-related protein 1)
- lin-39 (Homeobox protein lin-39)
- daf-3 (Smad protein daf-3)
- unc-73 (CRAL-TRIO domain-containing protein;DH domain-containing protein;Rho guanine nucleotide exchange factor 26;Triple functional domain protein)
- ref-2 (Zinc finger transcription factor ref-2)
- let-70 (Ubiquitin-conjugating enzyme E2 2)
- egl-18 (Putative transcription factor egl-18)
- hbl-1 (C2H2-type domain-containing protein;Hunchback-like protein)
- plx-1 (Sema domain-containing protein)
- nhr-40 (Nuclear hormone receptor family member nhr-40)
- unc-40 (Netrin receptor unc-40)
- unc-83 (KASH domain-containing protein;Nuclear migration protein unc-83)
- dre-1 (F-box domain-containing protein;F-box protein dre-1)
- cul-2 (Cullin-2)
- pax-3 (Paired box protein 3 homolog)
- ets-4 (Transcription factor ets-4)
- let-502 (Rho-associated protein kinase let-502)
- unc-6 (Netrin unc-6)
- hlh-3 (Helix-loop-helix protein 3)
- psa-3 (Transcriptional coregulator psa-3)
- elt-3 (Transcription factor elt-3)
- daf-12 (Nuclear hormone receptor HR3;Nuclear hormone receptor family member daf-12)
- vab-15 (Homeobox protein vab-15)
- cye-1 (G1/S-specific cyclin-E)
- dpy-19 (C-mannosyltransferase dpy-19)
- qua-1 (Protein qua-1)
